Organism: Homo sapiens
Source: TFLink, small- and large-scale evidence (part 1 of 5)

Targets (16344):
EDC4, RPS4X, NSRP1, ZEB2, SKAP1, VGLL4, OSGEP, ARB2A, DKKL1, CHFR, PGC, THAP11, TBATA, EIF4H, TMEM219, SLC8A2, SLC2A14, ARG2, SCAF4, ZDHHC5, ERVK3-1, NLRP2, GDF15, ANGPTL6, EXOSC8,
TERF2IP, FAM228A, UBR4, LRP4, PPFIBP1, ARG1, SP2, ARGLU1, STAT6, DCTN5, PGAP6, RHOBTB3, RASL10A, IGHV2-26, RPL18A, LARGE1, EDN3, KCNA6, DDC, NAT10, MEA1, PRDM16, DONSON, VIL1, GPR143,
KIAA1210, ING1, CCDC13, BASP1, GALNT17, MAG, ADGRL1, GID4, NXN, RPL35A, ZBTB1, LAMP2, CDCA3, IGKJ1, CLDN11, SUFU, TMEM35B, ZBTB38, CLDN12, CENPW, SAXO5, CAPN11, MYO1C, CISH, RNF144B,
BCLAF3, CHN2, PLS1, TNFRSF10B, SALL4, TSPO, CNTN6, SHD, CCDC136, ATAD2B, GLI1, NDUFB4, UBE2R2, ASMTL, TUBG1, SF3B4, ATP10B, FSD1, MIR1915HG, KIAA0232, RAB3GAP2, OGDHL, POU2F2, WDR33, SCAND1,
PSMA5, CETN3, AHCYL2, SLC10A3, LGALS12, KIF15, GRINA, FBXW7, NDUFB3, SACM1L, DLG2, DPP9, TRAK1, SHF, UBTD2, AHNAK, SLC22A13, NTMT2, NKX2-2, COIL, PPIL1, FDX1, SYTL2, GPR135, SERPINB1,
DYRK1B, NIPAL2, USP30, MIDEAS, NRGN, LCE3A, BRD3OS, ARHGAP32, C9orf72, SMTN, CCNF, CD19, MTF1, GPHRA, HSD17B7, FN3K, TMEM252, CERS4, LMAN2L, GPI, SYAP1, POLH, ALG1L1P, PLSCR3, ADM,
CYCS, NAPEPLD, GALNT9, TRHDE, NGB, SMG1, GAD1, ANTXR1, GRK5, PILRB, ELP5, PAK1IP1, SULT1C4, PPP2R2D, TECPR2, UBAP2, NEUROD4, SETD5, LAPTM4B, PRMT7, FCN2, ARHGEF12, SMIM19, MACROD1, TRAPPC6A,
NR2F1, GPR137C, STXBP2, EMX1, CCR2, LIN7B, ZFAND2B, NEDD8-MDP1, HYPK, PYDC1, SLC25A32, MITF, OR4D5, CNTN2, RPS18, ZNF232, AHCYL1, GYPA, TNFSF4, CFAP74, ADGB, PGLS, HAUS3, DUOX2, IGLV2-8,
ROPN1L, BORCS5, RPLP0, QRICH1, DUSP10, ARHGEF37, SMAD2, KATNA1, TTLL7, SPMIP3, DCAF8, KMT2B, LSM1, QRSL1, CYB5R1, PYGM, TFAM, ALG2, ZNF266, ZNF501, OR5B21, LIMK2, MPND, PRPF31, SGO1,
ZSCAN25, CCR7, PIP5K1A, ZFP28, GAB2, TCTA, PANK1, MISP3, FRK, PWP2, RHBDD3, NMB, ILK, TEX9, COPG1, SLC41A2, SRGN, SFXN1, DNAI2, SS18L1, RRP15, ESYT2, LRRC66, ZFHX2, GZMA,
EIF1AX, PIGX, LRRK2, HCRT, NDRG4, ATIC, SCEL, DNTT, GOLPH3, PRSS23, LRRC57, ZBED1, PLA2G4D, SIK2, RPS27L, SLC7A6, KIAA1143, RAI14, MYH11, ATP5MC2, CLUH, FTCD, OCRL, MADCAM1, COL17A1,
LEKR1, STAMBPL1, ZNF140, LKAAEAR1, LYSET, MED7, CNR2, SERPINC1, DBF4B, ZIK1, AVPR1B, HIVEP3, CORO7-PAM16, NOM1, TMEM39B, HENMT1, P2RY8, ZBTB6, MVK, ZNF440, ATG14, MCM2, BRINP3, TFRC, NETO1,
NOL11, PITPNA, KAT2B, ADAMTS13, POLRMT, CKLF-CMTM1, PIGC, ORC3, NEU3, SAT2, ATP6AP1L, POLL, IGLL1, ANAPC1, UBE2G2, KLHDC7B, ARFGAP1, MAD1L1, YPEL5, ETV4, SYN3, TICAM1, HIGD2A, CFAP90, SLC25A13,
CMTR2, TMEM176A, MKNK2, LIN37, MUCL3, RRP1B, ACSM4, WWTR1, CHMP7, PITX1, NUP42, CCL15-CCL14, TIMM13, TRAPPC2L, FBXL13, KIAA0825, POMT1, EXD2, EIF1, TPSG1, PSMD9, IMMP2L, ARL5A, AKAP10, CERS6,
TMEM63A, COQ6, ASIC3, LRRC3B, PPID, HOXA9, SFPQ, EPHB6, MPIG6B, SERINC3, SPIDR, IL24, ARL15, SERPINI1, AREL1, ZNF37A, ZNF85, TREX1, ATP13A1, NKAIN1, HHEX, AGO2, DGKI, BTNL9, SMS,
GAS1, MTFR2, ATP8B4, SMCO1, IL9R, KLHDC1, SIRPB2, GNG12, GAST, PTPRU, EMC8, RAB21, NUDT8, LHFPL1, MDFI, LRIG2, ZNHIT3, GNAI3, UQCRHL, HTR3E, HES4, GRB2, MT-ND4L, STEAP4, MINK1,
TRMT10A, POLA2, HLTF, MS4A5, RGS16, CHML, WDR81, ZNF607, CCDC78, OR7G3, PJA1, PTK2, DNAH3, DENND2A, TENM3, DAB2IP, FICD, ITLN2, TTLL8, FBXL3, SASH1, ARPC5, TRMT10C, CASP4, SNX24,
RAB23, VWA5B1, C1orf174, AURKC, AKAP7, AMOTL2, TBCD, ARL3, MFN1, CENPX, SURF6, KYAT1, USP17L18, GRHL1, POLN, IL12RB2, ADRA1A, NEK11, STXBP1, ZNF101, AGTPBP1, TCTN1, ATXN1, TRMT61B, HAND2,
SOX10, GUSB, MIOS, DUSP26, ADCK5, LRMDA, TNFRSF1A, ACTR3B, BOLA1, KIF12, IGLC7, ARFGEF2, LIPA, CCER1, DOCK1, DCAF5, ALDOC, NUDT3, CKB, NTAQ1, MPC2, PARK7, ING4, CORO1B, TMEM200C,
BAZ2A, ERFL, COL6A1, CCDC186, MAP3K8, SELENOV, PRTN3, MOB3A, C2orf68, HS3ST5, ZFYVE28, ANKRD45, ATG9A, BLOC1S3, TMEM45A, WBP1L, NT5C3A, CUX2, CDC42EP2, CPM, SLC35G1, TBC1D12, PROZ, SIGIRR, LRRN4CL,
ZNF829, ADGRG3, GAPDH, KIAA2012, CDH26, LRRC27, VPS36, ZNF16, TMEM233, IQCF3, PSME3, PIWIL4, C1GALT1C1, ALDH6A1, ZSCAN16, ARHGAP11A, SNX32, DMD, WDR76, DNAJC15, CENPU, TLCD3B, SMYD3, DRC2, KCNJ5-AS1,
PABPC1, RORC, STAB2, PPP1R1A, COP1, RASA2, MANEAL, SLC38A11, FAM193B, EVPLL, ARRB1, TRIO, NBDY, PLAAT3, MLXIPL, COL16A1, PIERCE1, SLC35G5, TOB2, CCZ1, ROM1, TBC1D4, PDCD1LG2, RRM2, SYNGR1,
TEX22, SH3BP1, ESD, USP40, BLTP1, ZMAT4, ECE2, FBXO33, TMEM168, LMX1A, SRCAP, KBTBD13, KCNK15, WRAP53, CD27, DEGS1, TNFRSF18, SLC12A1, TRIM48, GPR155, CPLX2, OTUD5, FOXO3, GGT5, C3orf18,
OCIAD2, GDF7, SSC4D, DLX5, PRKAA1, CREM, RAG2, H1-5, PKIG, APOBEC3F, DHX29, CNPY2, NBR1, DEPDC1B, SDC1, RORA, C1orf159, LEAP2, EPM2AIP1, OVOL1, EAPP, MAP3K21, AKIRIN2, TFAP4, CENPQ,
CDC40, ZC3H12A, FFAR1, ARL14, FAM178B, EBPL, CENPO, SNAPC4, CYP3A5, ACAD8, HTR5A, SPAG6, HNRNPUL2-BSCL2, TLL1, OR5J2, TMEM138, HMOX1, CNTNAP5, INAVA, POLR2A, DDX51, EFR3A, LYRM9, AP1G2, PARN,
RPGRIP1, GARIN3, MREG, SERTAD4, C1orf56, CTNND1, OLAH, CYP39A1, FAM216A, C1QTNF9, CERT1, KIF20A, RAPH1, MRPL11, CACUL1, ECH1, PDHX, NME4, BPNT1, TEX36, MTCL1, EIF3F, RGS9, TIMP2, SAMHD1,
WSCD1, TNS2, ASAP3, ZSWIM7, HIC2, NSMF, NAT9, SCYL3, WBP1, SPAG7, IFIT3, SPACA9, ENOPH1, PPP1R17, SPATS1, LUM, EML4, NREP, TM9SF3, AMZ2, S100P, ZNF160, SRRM2, GLT8D1, CLEC2L,
CCDC28A, ARMC1, RHOH, ZC3H14, ANKS1B, TBX20, LETM1, CIB1, SP100, ADA, H2AC4, GPR176, SCX, BLTP3A, OXNAD1, SLC35A1, H2AC6, LYPD5, PPAT, IGDCC4, CHMP2B, MMP3, CLSTN1, HSD17B11, RAPGEF5,
IQSEC3, TTC21A, CYTH3, SLC25A29, KCNV1, NVL, SURF2, GATC, OR6J1, STK16, ZNF706, SEPTIN12, MYO1F, SUN2, SLC61A1, MANSC1, NBEAL2, HMX3, SPDEF, GABRE, CRB1, PIDD1, IL19, HOMEZ, TRAJ48,
RABAC1, WFIKKN1, B4GALNT4, SMARCD1, SNX18, ZNF730, RPS6KC1, PRC1, GALNT14, XAF1, NSUN4, DLK2, LTB, NAA60, ACHE, NSD2, BANK1, SRP68, GLB1, SAMD10, SCO1, FAM162A, TEPSIN, PARVB, GPX4,
PINX1, CEP290, ZFP37, NSA2, AADAT, ABCC10, POU2F1, GALNT11, TPST1, MSRB3, UTRN, GRM7, RNF43, NTSR1, C1QB, GARS1, CDC26, TSPAN2, TFDP1, DBNDD1, HAUS1, DYNLT2, CDYL, TDP1, ATXN7L2,
ZFAND2A, FAM135B, MAFG, COA8, COPS6, CCDC196, ABHD10, MYH7B, MC3R, CYP26A1, TOB1, PTPA, CEP250, XK, LBX1, PAFAH2, CAPN7, RUNX3, NUP62, ATOSB, PDE6G, COQ8A, CASZ1, DGKZ, MSH2,
CACTIN, EIF1AY, MCM7, KCNIP1, HERC6, PFKP, PXYLP1, C19orf12, CD164L2, ELF3, ATP5F1B, STK35, INPP4B, CREB3L4, OR52K1, BCR, ACAT2, SDHAF4, PHF7, PRCD, USP3, LRRC40, POGLUT1, TSPAN10, ARHGAP22,
LSM10, DCTPP1, RGP1, THUMPD2, CTSH, TK2, CENPS-CORT, PAIP2B, SRD5A3, SFTA2, BCL11A, TIMP1, ATP8B2, CETN1, CIC, MTG2, MRPS26, SMIM24, ANKRD63, PGAP3, IQCB1, POLR1H, MFRP, PRL, OR1A1,
NR2E1, KLRK1, BTF3L4, NR1I3, TRH, CKAP2, AVPI1, B3GALNT1, GPSM2, TUT7, CDC16, CYP26B1, MLANA, EGLN1, RASA1, ZNF778, LRRC52, NBPF11, ZDHHC4, COQ8B, IFI44, TRIM34, FAM50B, ATPAF2, SPIRE2,
TBX6, MPZ, MIGA2, ACD, MN1, TMEM109, MIPEP, LRRC8C, KIFC3, FAM117A, ATG4C, RAP2C, TRDJ1, UBFD1, NDUFA13, FZD10, REN, PTPRC, HEMGN, NDUFV3, PPP2R5C, MTLN, TRIM61, PNPLA3, NUPR1,
ANKRD49, PLPP1, LIMK1, ZFTRAF1, TIPARP, CLCN3, KLHL11, HAUS7, FGGY, JAG1, PEX26, WDFY1, ATP2A2, TIMM8B, IL10RA, UBL3, SPOP, ATP6V0A2, MRGPRX4, TDRD3, PTCHD4, TGIF2-RAB5IF, PRSS42P, HSPB8, RAE1,
LY6K, ZNF417, DSTN, TM9SF1, NFYC, RFX2, WIPF2, GOLGA7, LPIN1, ZNF697, COX6A1, PRG2, MOSPD1, ANKRD52, XYLT1, CGN, ZNF605, P2RX7, TCF24, RREB1, DLGAP1, RCSD1, PARP14, TMEM170B, SLC25A46,
SON, FAM131A, H2BC14, WFS1, VKORC1L1, ZNF584, ATP8B3, LCA5L, ZNF548, SLC23A3, CYP11A1, TNFRSF12A, TRBV20OR9-2, HNRNPC, HSF4, BRS3, DYRK3, LGALS9, PYY, MT-ND4, PRSS50, FBXL15, ABCB10, HP, TRNP1,
RPAP1, DRC7, AGBL2, PIK3C3, MMP28, MNT, ZNF174, TUBB3, ATAD3B, MTO1, HABP2, MROH2A, CCDC124, PF4, KCNA5, FRYL, BRINP1, KIAA0513, GTSE1, PHF21B, PLCXD1, CD83, DCAF10, STAT3, TMC1,
SLIT2, KIAA1671, IDH3B, DCP1A, COMMD8, FANCC, SPATA33, TMEM156, AHNAK2, GSDMA, ICE2, PDK4, SLC7A8, GTPBP10, POLD1, NPFFR1, MTIF3, ATP1A3, DPH2, ATAD5, ODAD2, GTF2IRD1, BBS1, HOATZ, KLK1,
DDI2, PKN2, NAP1L5, RSF1, RNF216, PTPRT, SYCE1, RCN1, COX19, ARX, MLC1, RPS10, LYRM1, CPAMD8, PEG3, TAMM41, MEOX2, SMYD2, TSSK6, BMP8B, ADPGK, STK17B, WNT1, SEC22A, TNNI3K,
GLE1, BTK, ALB, UFSP2, ABI2, TEDC1, FLNC, DHX40, SHISA3, USB1, RPS6KA4, CXCR1, CYB561, FXYD3, EBI3, ALAS1, SBK3, SMAD6, STAG2, PPP1R15B, SLC30A10, KREMEN2, RETREG3, MRM2, GAA,
RASGRP1, CCDC27, KIAA1328, GRXCR1, PPM1L, STRN4, ANTXR2, U2AF2, P2RY10, MRPS10, SCARA5, PDE8A, AP3B1, ARL10, UROS, MRPL17, ADRA2B, FBXW9, RNF111, NCKIPSD, CDCP2, BCAS4, TBC1D16, PLCL2, DNAJB2,
CYFIP1, FBXL19, SLC7A7, RHBDF1, ZNF207, INHBB, TXNL4B, CLCN5, MUC19, LSM14A, CLPB, STX17, COMMD4, EXOG, ANTKMT, FAAH, DNAAF3, DRC1, ATP6V1B1, WDCP, BLOC1S1, ZNF519, SYNJ2BP, CHD8, PURA,
CCDC82, STKLD1, TTC14, SETMAR, BBS12, MDGA2, PFN4, CCR6, RERG, PCBP2, PSME3IP1, DPAGT1, SPDYA, MMRN2, APOL3, IDH1, SUZ12, DHRS1, PTH1R, XPNPEP2, FOXL1, RARS1, TSPAN17, TTC7A, ACSL3,
FAM43A, LEO1, ATP5F1A, MYD88, PTMA, NPY, GULP1, ECSIT, TCF15, FCGR2A, PGM5, CD46, SLC18A3, POLG, MSS51, S100PBP, SIDT2, PTPMT1, PCBP3, MEIOB, HIF1A, MBP, PARP2, PCDHGA6, LMO4,
RPL17, G0S2, ACTC1, ANKRD20A4P, NUMBL, SYCE1L, TRAJ53, CABYR, KCTD19, FLII, GPR149, LZIC, MCTP1, ODC1, SLC25A43, GP5, DDX60, PRSS12, IGF1R, NDUFA2, TMEM52, B3GNT2, CYP2S1, ATP5ME, ZFP41,
IER2, UST, RPL34, TIGD6, DUSP4, DRG2, STAMBP, OXSR1, ARIH2, CRISPLD2, KIF13B, GSDMD, CCDC88B, TRAPPC12, ZNF568, ZFP14, TADA2B, POLE4, ZFP90, TLX3, DNA2, SLC12A8, ZNF182, UNC13C, DMRTC2,
YWHAE, ZNF783, TCERG1L, DPY19L1, S100A11, LHX3, GAL, NDUFS1, WASHC2A, SURF1, ABCC5, MDGA1, AP1G1, THOC1, BEND4, NT5C2, BICDL1, MTRNR2L13, MARCHF5, SFRP5, AFF2, NR2C2, SYS1-DBNDD2, PCBP4, LGALS2,
MPP1, GIPR, CHPF, PRDM8, RBM20, SERPINE2, LRG1, FUCA1, TMEM131L, ZNF221, GLYCTK, ZNF518A, ZNF394, SNIP1, USP42, MAML1, EBF4, FAM53A, HIPK1, LMO3, FGF22, ZNF235, WBP2, TADA1, C11orf68,
HUS1B, CHRD, SFXN4, HPSE, CFAP99, MED19, TVP23B, F2RL2, MAST4, CCL24, TGIF1, UNC80, UBXN2B, IGHV3-16, XIAP, FOLR2, TRNT1, MCRIP1, MARCHF8, HEPN1, CDH11, FERRY3, ANPEP, RNASEH2A, MARVELD2,
MED27, FGFR3, ITCH, NPDC1, PRX, BRICD5, ERGIC2, FBXO3, EIF4A1, TIMELESS, LMBR1, MAP4K4, SLC25A3, GCKR, GALNTL6, ADCY9, DBN1, ANXA2R, ADCY2, RAB11FIP4, GCAT, HEATR6, F2RL3, BRPF3, ELOVL5,
SUPT7L, FKBP11, SOAT2, MYO6, IRAK1, PITX2, RAB28, HMMR, MYEF2, USP54, DENND6B, PRMT5, CTPS1, DRC11L, KLHL24, TMEM247, OPTN, MUC13, HES1, MGARP, MLYCD, UPK3BL1, RGS20, ME2, LRRC4,
PECAM1, TRAF1, NRG1, CNKSR3, ANKRD33, KRT40, SEC11A, E2F6, THSD7B, HCK, MGP, ZC3HAV1, MCF2L, NBN, KCNRG, FBXW5, NDUFV1, EN2, AP2B1, VHL, EXOC5, JMJD8, RNF225, SCAI, BMPR1B,
TRPT1, GNG2, PPARGC1B, MTG1, CBL, SRPK1, ATG5, TMPRSS2, FKBP10, HNRNPH3, SLC2A10, RNF122, SIX5, SPCS3, PITX3, FOXK1, ZNF654, MUC12, ACVR1, CCDC146, TAOK3, ICAM4, CPNE2, SBNO2, GALNT2,
MYOZ2, ARSG, FKBP1B, NEK10, YPEL1, HMSD, TSEN34, FGF12, CDK20, ULBP1, CDA, CWC27, IL17RE, GDPD5, MSH5, PUSL1, PABPN1, CRX, PLCD4, CCDC159, NTN4, LPAR5, PIK3R4, CD2AP, OR14I1,
CLYBL, ADAM15, LACRT, ANKZF1, ADRA1D, TNFRSF4, NCOA3, SELENOM, GSK3A, RAB20, SSU72, HACE1, A3GALT2, MBD6, KANSL1L, URI1, ARID5B, PPM1J, USP9Y, POFUT1, SFTA3, PYHIN1, SLC1A4, SLC47A1, TP53I13,
FASN, ADCK2, EPN2, FARSA, CBX3, PKM, USP34, DTWD1, C2orf80, SNAP25, NLGN3, CD207, ACAA1, FURIN, MTMR9, NDUFA9, P2RY11, LRRC17, FIGN, PARPBP, CLDN4, OIP5, ACTN2, THOC2, RNLS,
TMEM220, ZNF674, LEMD1, C11orf40, ZDHHC7, ZNF57, NINJ2, DNAJB13, ZFP62, ZNF653, LRRC1, PACC1, DUSP14, ANKUB1, PPP1R1B, TRIM10, MOV10, DEGS2, SDR9C7, OR2V2, SP4, CRPPA, SH3TC2, GJD4, MUTYH,
CYS1, BSDC1, DAB2, NIBAN1, DYNC1LI1, REXO2, SGSH, ADCY4, NEMP1, TPM1, EDEM1, ARID4A, CPPED1, PABIR1, SLC30A1, ZNF714, A1BG, UCHL3, HNRNPM, CPSF1, MAGED1, TSSK3, SUPT20H, APP, SLC9A1,
ESR1, CTIF, RPS20, PCSK9, TLR2, TXNRD3, KCTD18, PLPP6, CD247, NGFR, SH3PXD2A, EFTUD2, ARIH2OS, PHLDB1, OR10R2, SPATA13, AIDA, PCGF1, SESTD1, ADGRD1, CLECL1, PIP4K2A, WDSUB1, CADPS2, PIGB,
PRSS57, TNFSF14, TBPL1, ZNF583, OVOL3, RLIG1, CDK5RAP3, TTLL13, ZNF576, ABHD14A, PRSS55, RGL3, IL1R1, ADAM29, TOMM5, HDHD3, RBBP8, GGT7, BEND3, ZNF839, UPP1, PADI4, GABRB3, IGHV1-2, YWHAB,
CLTCL1, TMEM151A, ANAPC5, SMC1A, ZNF296, UBE3C, COQ4, CFAP69, NOXA1, ZSCAN22, MRPL52, ITGB6, ISYNA1, TNFSF13, CCDC171, CEP20, BCL2A1, BAZ2B, SIL1, PIGG, ACAP3, WDR48, CTTNBP2, MEGF11, SEPTIN11,
CPOX, CTSC, MICU1, ZNF490, LRRC45, PPP1R13B, SMYD4, TFAP2E, GSK3B, TIA1, MT2A, ARHGDIB, MTRNR2L12, ARL6IP1, ERICH1, GABARAPL2, MMP23B, LIF, PAOX, INSYN1, DYRK1A, ANKRD42, GPR63, EIF4G2, SPC25,
SYTL4, CCDC22, LAPTM5, TRBV7-4, SMPD2, HDAC3, EDNRB, NOL8, MAGEB5, ADCYAP1, GATB, ACBD6, COL4A1, SUN3, RPP30, PPP4R1, UBE2L3, ATG12, ABCB9, SCN3B, MED17, PPP6R1, KIF20B, TPBGL, NUDC,
SLC7A10, ADCK1, GCFC2, SEC61A2, WASHC5, ATG2B, NRXN1, FLOT2, S1PR5, OVOL2, TWF2, TP53INP2, CORO1C, NOC4L, SLC35D2, DTWD2, NELL2, HDAC7, SLF2, KANSL2, HMOX2, CTSV, JSRP1, RFESD, TSC1,
NUP43, RHD, DISC1, MMUT, CR1, TMC3, SOX14, SLC25A10, NHERF4, CDC45, BHLHE23, HFM1, ARHGAP10, FHL2, POFUT4, DPYSL2, ENTR1, D2HGDH, GIN1, CDK5R1, PSTPIP1, IL20RA, FXYD5, SAXO2, DNAAF4,
PRELID3B, ZNF354A, DCHS1, NOXRED1, CFAP68, TMEM218, TMPRSS6, DEPDC4, ANLN, TIFA, MUC2, FMO4, SSR3, DHX32, AHI1, HNF1A, ABCA12, RAB3B, SLC9A6, NFKBIL1, E2F3, GNPTG, TCFL5, MC5R, CCDC30,
VPS18, MCL1, TGOLN2, CXCL16, PTOV1, TTC12, ROMO1, UBE2F, RASSF10, B3GAT1, NOP16, BTBD8, HSD17B2, COX17, RNF224, POLQ, CDK19, CEBPZ, ERN1, ZNF827, PTGES3, AKT3, CPNE7, CLEC18B, LRRIQ4,
ARL2BP, CSK, LYRM7, BAIAP3, VCAM1, POU2AF1, ADIG, DALRD3, LYAR, B3GAT3, CETN2, TNS4, ABCA13, DOT1L, HILPDA, ZDHHC11B, SELENOO, UBA7, TRPC1, AKAP11, HDAC6, WDR88, NOTCH1, ZBTB3, MZT1,
MB21D2, AKTIP, RCAN1, AP3D1, RMI1, TRIR, RXFP3, PNPT1, EYS, MED23, GRSF1, NT5E, HOXA6, TAF6, PZP, PAXBP1, PDGFC, ZMAT5, RAB18, SACK1H, FDX2, MSANTD3, LANCL3, SCAF8, ZNF75A,
CACNB1, ZNF410, CHD1L, VENTX, IL2RA, ECM2, DLX1, CHST1, FAM237A, ANKLE1, PRPSAP2, TOMM20, PTBP3, ARFGEF3, PIGP, AXIN1, ZFTA, CIZ1, ABRAXAS1, CCDC122, PKP2, RAB8B, NOS3, METTL6, DENR,
MRPS25, EIF4ENIF1, CUL3, AFG1L, LAMTOR1, FAM53B, SLC31A2, KRTAP10-11, ECE1, ATP5F1C, KCTD4, TLE1, SEL1L3, SCLY, GLYR1, DND1, SLC25A17, LDLR, GHRL, IGSF23, FOXA3, COLQ, CCT3, DYNC1LI2, HCST,
RIPK4, LRRIQ3, KRT25, NF1, SLC38A2, MCM9, DESI2, MICOS13, MAPKAPK5, SPHK2, KCTD6, BAZ1A, ADGRE1, DSTYK, ZCCHC4, EPSTI1, MCM8, NAB2, HCCS, TIMM17B, MTX1, TRIQK, HELZ2, ARHGAP18, OR6C6,
SMPDL3B, CYP2U1, PTGR1, LSM5, GGPS1, ZNF579, OTOP3, MTFMT, PDK3, NCAPH, MBNL3, TRBV19, APBB3, MS4A6E, SIPA1L3, ZNF12, PTK2B, GCNT1, SIX3, PML, LRP2, ELOVL7, C12orf43, CNEP1R1, SHANK1,
MCM5, PSMD11, SPSB4, MRM3, SMAD1, ARFIP1, LBHD2, POLD3, FIBP, GDF1, ASB14, NID1, GATD3B, ZC3H12D, PAK2, CLDN25, EPRS1, SLC20A2, ZDHHC3, NPAS4, NDUFS4, WDR24, TCL1A, SCML1, CALCB,
GLUD1, MED29, ZYG11B, ADAM32, SAMD13, FUT2, HSPB9, TGFBRAP1, NEK6, SCN2B, SWAP70, EPHA4, EXOSC4, CEMIP2, EFNB1, PROM1, EMC4, TNFRSF8, LIMD2, GRIK3, SQSTM1, DLX4, PODXL, HNRNPA0, PTGDR2,
ZNF383, IL32, PCSK4, ACTR2, SLC44A4, SLC15A4, FGF19, TMED10, SLN, LRRC36, UBE2D3, ARMCX3, MED24, SIN3B, LZTFL1, API5, DPY19L2, UBE2J2, MDH1, INHA, MACO1, ELL2, HOXD10, STPG1, SRSF7,
HPGD, MIF4GD, CDH5, SMAD3, NUP98, GSTM2, HAPLN1, NUBP1, ARFGAP2, KTN1, CDKL3, EDEM2, RHAG, EIF2B2, KIF27, EHHADH, NUDT19, GDF6, RALY, SLC60A1, SGSM2, NTM, PRMT1, C6orf47, APBA2,
PPP4R3B, SLC25A48, NEBL, NYX, RTN3, DYNC2LI1, P3H3, TSR1, CPS1, USP13, ENDOD1, LILRA2, ADAM11, POLR2C, FERMT3, IFNA8, IGFL4, LDLRAP1, PFN2, PRKDC, DBNL, TRIM47, PTPN18, HNRNPH1, TMPRSS11D,
MASTL, ZBTB32, BCKDK, PKP4, ACP2, TOR2A, VPS37B, LRP1B, ZNRF3, AGER, CSDC2, DLST, TXNDC15, TSPAN12, VTI1B, ALDH4A1, CPEB3, PHOSPHO1, LSMEM1, ARAP2, YARS1, HAS2, IFFO1, TERF1, TET2,
DPP8, TMEM135, LRRC49, TGFBR3, PNRC1, SYF2, SSRP1, FHIP2A, TLX1, CELF4, EIF2A, PCSK6, TRIM16, PTTG1, PHF8, SYNC, HNRNPD, FAM124B, UGGT1, OOSP4A, VPS8, PPIC, TRIM15, FAM184B, DDA1,
TMBIM4, GATAD2A, L2HGDH, AKAP8, SEC24C, OBSL1, NACA, POLR3F, PRKN, RAC2, CFLAR, SFXN2, PTPRO, FNDC8, ACTB, SLC43A2, IL13RA1, ME3, CBX5, FHIP1A, GLRX2, ECD, ZNF844, ARCN1, RNF222,
TRAV14DV4, UVSSA, GRIP2, YIPF3, PIPOX, GASK1A, ZBTB8B, MRPL20, SV2B, GYS1, HSPG2, OST4, PGGHG, OCSTAMP, ACKR1, TFEB, SERPINA6, CDH9, NME7, NACC2, RINL, CYRIA, CMTM7, MAVS, TTF1,
VPS51, IKBKB, HLA-F, ST3GAL3, PPP1R9A, IFRD2, MTDH, RFWD3, PLAAT5, EDDM13, CYB561D1, KRABD3, VAV2, MLH3, ANKHD1-EIF4EBP3, ANKRD13C, PRTFDC1, FNBP4, KYNU, CIMAP2, COX7A2L, SIGMAR1, ACSBG1, ARPP19, ARMC5,
LRRC37B, CTBS, GALNT6, ELAC1, OPRM1, GBP2, SELENOP, C2orf42, ODAD3, HAP1, WDFY2, TOR1AIP2, XRCC1, ZNF81, PCDH7, LRRC63, TM6SF2, REST, NFKBIZ, SFTPC, TENT5C, ZNF205, MCAT, RRP8, ZNF91,
SPRYD7, BRD2, HEATR1, CPA5, CDPF1, TRIM50, H2BC9, ART5, PDC, CHRNB2, AMH, AAMDC, RRP1, LMNB2, PLBD2, RALGAPA1, DNAH6, GH1, TP53I3, RAB43, SLC39A8, WBP11, GALNT15, PNISR, CEBPA,
DCP2, IGKV1D-43, TFB2M, INTS14, VAT1, SLC27A2, ITIH4, ARMC10, CDC73, CRYM, OSBPL9, PAFAH1B2, FRY, LRFN2, DUSP23, PTX3, MTERF2, TEAD1, KIAA0319L, CTHRC1, DNAJB11, PKLR, DRC5, SPMIP4, NAA15,
GRM2, ZNF343, RIOX2, MFSD12, SERPING1, MED14, ITM2B, GGACT, CEMIP, GSDMB, SYCP1, ERGIC1, SCARB1, ARL14EP, CPSF6, TECTB, ZNF365, TP73, CYLC2, CYREN, ZNF627, KRT8, NR1D2, CCDC184, EPGN,
KLF1, KBTBD2, KIF5A, RAB29, NF2, ARK2C, TSSC4, AKAP9, SLC38A9, OAZ2, NPY1R, HMG20B, ELOVL4, SFT2D3, PMCH, FARSB, PCCB, KLHL8, ACAN, METAP1, GCG, EVC, PMP22, REPIN1, TRAV8-2,
ARIH1, TMEM134, WFDC3, TEKT3, IFT172, HNRNPR, ADCYAP1R1, ASIC4, TXLNB, OLA1, NDRG3, TMX1, MRPL54, ELMOD2, SCN8A, DNMBP, RELL1, KRTDAP, OMA1, ABT1, CNTN4, ITGBL1, CYP2R1, OR2T4, XRCC6,
NPHP3, SCUBE3, ADAMTS5, ATP1B1, OXLD1, IGHV3-48, BMP6, ADSS2, L3MBTL4, POLR2M, PTP4A3, CLIC2, SLC22A23, NPM3, NEMP2, KLHDC8A, ASCL4, CXCL1, FLVCR1, BDH1, MTCL2, VDAC3, AP4E1, GSN, NISCH,
E2F4, UBASH3B, CEP152, FKSG49, IQCC, ISY1, FHOD1, PRDX6, ETV3L, ADAT2, MMGT1, TNS3, RRP36, EFNA3, CDK2, ISG15, SCGB3A1, OSMR, ETNPPL, NOTCH2NLA, MEGF9, FAM110B, TRPM7, SLC33A1, NPRL2,
ERAP1, SUCNR1, CCL1, TBC1D19, TMEM106A, ARSK, MAN2C1, FAM13B, PDLIM5, FTH1, OSBP2, LIMD1, OAZ1, TXLNA, METTL25B, PLAA, RNF182, SH3BGRL3, KDM5A, GNAQ, LAMC2, SRPX, MRPL18, ERCC6L2, KLRG2,
CXCL2, SPTSSB, RHOQ, SNX10, TRAFD1, TRAF3IP3, CD5, DHTKD1, IGHV3-23, STARD3, ETNK2, PRKRA, ATP5MC3, TSPAN8, SLC25A37, ITGA11, FOXO4, INMT, SEMA3B, POGZ, AAMP, GDF11, KIRREL2, AGL, EFNA5,
WDR70, PLPBP, HPS3, HRH2, LXN, TUBE1, URB2, DDHD1, ZBTB42, PEMT, KRTAP21-1, HNF4G, CAMK2G, RTF1, GJA1, ANGPTL2, ETNK1, ST6GALNAC4, TMTC4, MKS1, MTPAP, AOAH, ATP6V1E1, NBPF9, TMEM14C,
MTCH2, PPP1R37, SEMA6A, TEX56P, CCDC51, SPSB1, NTN1, DOC2B, ENAH, SEMG1, SLC26A7, NFIC, E2F7, GADD45GIP1, MSC, GADD45B, TTPA, TOMM20L, TRIM52, ALOX5AP, CARMIL1, DYNC1H1, TRBJ2-2, THEMIS2, MAP7D2,
ALKBH8, TMPRSS11A, TUBGCP2, NT5C3B, SUGT1, MSH3, MRPS5, ZNF334, H2AC12, USP46, HTATSF1, GLG1, QRICH2, ADSL, HOXA3, NKPD1, INTS7, BCAT1, SKIC2, STK33, DYNC2I2, STT3A, PCDH10, PRSS2, WDFY4,
RGS4, S1PR1, USP50, MT-ATP8, ST13, SIRPG, DDO, MPHOSPH10, REPS2, C5orf46, RBM11, MICB, RPH3A, NADK, ZNF532, HECW1, MYCBP, SNAI3, TRAF5, RAB1B, SRGAP3, PRDX5, MSMB, NDUFB9, RPL12,
RAPGEF6, GRIN3A, FANCL, USP45, ZNF888, RIN3, C8orf48, FAT4, C19orf44, ARHGAP6, SYS1, BFSP1, COG3, GALNT8, PTH2R, ANK2, SCNN1A, OR7A5, TOR1A, ST3GAL2, BEND6, BMP2K, HMGB1, SSTR5, C1orf232,
CLEC12A, TFCP2, MED13, GATA5, DXO, DCUN1D2, CCDC14, TXNDC16, PODN, THBS4, CXCL17, FAHD1, DGKQ, GSTO1, DCLK3, MBOAT2, HNRNPU, LCE3E, CEACAM7, MACC1, DPH3, AIF1, TUBG2, RPL17-C18orf32, POLR2G,
ZNF638, ZNF556, IFT38, ARHGDIA, RHOV, SNRNP70, RAB3A, FASTKD2, TBC1D20, MS4A2, USP11, KIFC2, CACNG5, RNF212B, NAA20, GPC2, TRIM23, TRIM14, ADGRG5, TAF1, NAE1, SMG8, TXNDC9, PDE10A, CAV1,
ASF1A, ZFP36, FBXO2, SGTB, XKR8, SUPT5H, CGB7, H1-2, SNX11, FADS3, ACP5, ZFP42, TMOD1, MRPL39, HPDL, HYAL3, NAT8, AKAP3, LNX2, CD69, SLC12A4, PRR14L, EI24, PIF1, RNASE7,
LOC400499, DHX57, TRDJ2, EXOC6B, ZWINT, LIAT1, LRIG3, ADGRB2, ZNF507, CIAPIN1, ZNRF2, PCNT, NAAA, ADD1, LRRC8B, CRY2, RABL2A, PUM1, NLRP12, RBL1, OR4N2, GPHRB, EIF1AD, MAP2K2, SFTPB,
POU3F1, ABRAXAS2, CYP4F3, KCTD21, IGHV4-4, CACYBP, TRA2A, KRT15, HAX1, ERCC6, ZMYND19, GBA2, PTGER2, PCDH1, RBM18, RALGAPA2, ICAM1, FSTL5, FZD9, SESN1, EGF, LAMTOR3, MPZL2, KCNC2, ZNF175,
GCC2, SPP2, SIGLEC6, BBS5, HBB, GPSM1, SIRT5, IGHV3-21, LBHD1, TNK2, MEFV, PHB1, RBX1, TRAPPC1, PYGO2, ZNF610, ABCG1, ZNF33A, NKAP, IGLJ5, TMCO2, KIRREL1, HR, SLC5A10, MT-ND5,
RSPRY1, OTUD1, AJUBA, TSPAN32, ATP6V1B2, FGF1, FZR1, NHERF2, COX14, BTN3A2, IGF2BP2, PRR23B, PRR15, MTIF2, SSPOP, FBXO27, RHOA, DDX56, LIN52, FAABTP, MYG1, QKI, CABLES2, CRTC3, PIANP,
CACNA1E, FAM162B, MAFK, URGCP-MRPS24, SV2A, ZNF671, PALM2AKAP2, DDX10, PANX3, FGF23, DAGLB, BCL9, PDE2A, GSPT2, IGFBP4, GLTP, DNAJC10, ZNF84, CPEB4, SH2D7, ARHGEF33, IGHV3-7, ANKRD24, COA3, ZNF667,
GNMT, RTN4IP1, SLC35E2A, CPED1, KLLN, DCUN1D3, KIAA0408, SLAMF9, PBDC1, CDYL2, FITM2, IGSF11, CAPN9, NDUFAF4, TOR4A, PARD6G, SLFN11, PTCD1, PSMC5, NOL4L, KCNA10, ZP2, MARK3, PDLIM2, CAMK2N2,
ZNF114, TMEM115, BAG2, SRPK2, MAPK4, NOL7, GJB6, C11orf52, KCTD1, ZC2HC1A, C15orf61, PODNL1, ALDH1A2, PIK3CD, FBXL2, ADORA2A, RPL13, DNAJC5B, RASSF7, DGCR6L, S100A5, CRIPT, GGH, PSMB7, CFAP298-TCP10L,
HJV, IFT43, SCFD1, GTF2A1, MAP3K6, MGST1, CEP15, DDX5, THOC5, KIFAP3, FLI1, COBLL1, MASP2, NFIB, UBXN8, CNDP2, GPR146, DACH1, TOM1L1, ABTB3, OSTC, NBPF26, UNC13D, MARK2, RAPGEF1,
H2AC14, LGMN, SLC35G6, CPN1, ZBED3, CEACAM1, ITM2C, PLA2G4E, RAP1GAP, NFX1, STAU2, WARS2, PLCD3, ZBTB18, CPT1B, NDUFB11, EMX2, TIE1, SLCO5A1, ANXA5, LIN28A, CUZD1, ADPRHL1, ANXA2, ENGASE,
NIPSNAP1, LCLAT1, CNTD1, CIROZ, PPP1R16A, WNK4, EHMT1, SLC7A2, ASIC2, MFAP1, CSPG5, CCNB3, TMEM25, NEFL, MT-CO1, EIF2AK1, ZNF385A, CDT1, CRK, ESRP2, PRKCI, NR2E3, ZNF350, MYO3A, GGTLC1,
CMTM6, TUFT1, VDR, RASD1, ECPAS, MRNIP, CALR3, BCL7B, TMEM47, SPATC1L, TBC1D1, POLR2I, ATP2B4, DDX28, ODR4, R3HDML, GIPC2, FLAD1, UFSP1, TRAV12-2, BAZ1B, BCL7A, BMF, PCBP1, NUTF2,
PRIMA1, PTPN2, MCM3AP, COX15, MLIP, APLF, CLEC7A, ESAM, KLHL7, CCDC200, ADGRF4, EEF1A2, HOXB3, TTLL1, RING1, HNRNPK, CDC27, JADE2, VWA5A, SCN1B, NPNT, ADORA1, SLC22A11, OFD1, TMEM43,
TNXB, NNAT, YIF1A, MGLL, SETDB1, RAD21L1, HSPE1, SMKR1, CCDC121, LHFPL7, MELTF, DDX31, FLT3LG, RBPMS, PPP2R5D, ARL13B, ROBO4, KIF2B, DNTTIP1, SECISBP2, ESPNL, NEFM, APOC3, RBP1, PKD1,
ELMO1, PI4K2B, C1QL3, RAB37, TLK2, PIAS2, MESP2, TIMCC, KIAA2013, RNF24, KCTD17, STARD5, PPME1, AFG2A, CCNE1, TAFAZZIN, PRRT1B, KIF21B, CALCOCO2, CDH23, SH3BP5, MON1A, PGRMC1, NDUFA8, SLFNL1,
BLK, RASGRP4, ACOX3, TOM1, STYK1, HBA1, GJA3, SULF1, ARMC9, PEX1, RPS12, PRXL2A, DCAF6, RBBP9, TYMS, MYEOV, PCDHB14, CCL21, EPOP, POLR2J, EIF4E2, ZC3H10, LRRN2, TMEM144, FBXO30,
CLN5, CFB, DCUN1D4, SRD5A1, ACOT13, COL4A2, PIP5K1C, NRROS, KCNJ13, EML6, SLC37A1, CTBP2, GABRG1, SLC35A5, TMEM255B, KLHL9, UGCG, FCER2, CAMKK1, PLEKHM1, TSKS, LTV1, BCCIP, KCNC4, LEP,
UPB1, SLC6A1, ATP5PD, OSBPL5, FAM185A, SPIB, TXNRD1, VWC2, EIF4E3, TRIM16L, RPS6KB1, KLF13, COTL1, RAB1A, LDLRAD4, C3orf62, DYNC2I1, DMRTA2, FGF14, METTL27, CXCL11, FAM86B1, ZMYND12, IGSF3, LARP4B,
ZNF527, POGLUT2, DLL1, HTR6, PHF5A, ACTRT1, CRYGS, ELL, GTF2F1, THOC7, PAPOLA, CSNK2A2, SCAP, MDN1, DIPK2A, DIP2C-AS1, PIP4K2B, ADRA2C, HOOK3, SGO2, FNIP1, GNAO1, NSMCE3, SAP30, KIAA0586,
TRAPPC4, RIT1, EDDM3A, NDUFB5, ALOXE3, ST8SIA6, MRPL16, COA7, INPP5B, SRPX2, ZNF557, NOG, METTL3, H3C15, DSP, GPAM, ZGPAT, DLX2, RAC1, BLM, HYAL2, PJVK, POU6F2, SAP25, ACMSD,
SPINK13, AKAP4, YTHDF1, COPZ1, TBCEL, APTX, NIPA1, TMEM161B, ZC3H8, PNPLA6, TMEM61, AZI2, DAP3, ZNF280D, VPS35, FOLR1, GRIK4, CRYBA2, C1orf226, RNF114, ZNF830, APOOL, ADK, PNMA1, TNFRSF14,
OTOP1, MORN4, SLC27A6, SNCA, UNC5C, ZNF148, DIMT1, GMEB2, CHGB, SIGLEC12, HSD11B1L, ILKAP, NKX6-2, CAMKV, CARHSP1, ABL2, SYNPR, TMEM69, STAT2, ANKRD60, UBE2L5, SHROOM4, IGKV2-30, EVL, MT1G,
RPLP2, CERCAM, PRND, AKAP1, SKOR2, ZGRF1, TRBJ2-2P, ZNF337, SIRPA, ECM1, DIS3L2, TMEM126A, ABCD2, KLF11, TMEM170A, SLC25A12, TRIM22, TARS3, GOLIM4, SYNE2, CHKA, ETAA1, NDUFAF3, ANKRD50, RPF2,
SRGAP2, IFT140, NCBP3, NECAB2, DAGLA, POFUT2, KLHL23, CAPN3, ANKRD11, ZRANB2, SLC13A5, MYOM2, SCN11A, FRRS1, APOBEC3D, CNTRL, WBP4, PHACTR3, FCER1A, SMIM29, GEMIN8, ELP2, NKTR, SCNN1B, MAPKAPK2,
INTS2, HLA-DRA, ITFG1, MRPS2, ETV3, GADL1, GPD1, OPALIN, VLDLR, OR2J2, F8, ZMYND11, IGSF22, MOCOS, IL1RAPL1, CTSW, TTYH1, C4orf51, PLOD1, TSPAN4, IFT88, TRHR, ENDOV, CCDC110, HSPD1,
RHOD, CCNO, KLHL22, PLCB4, PEG10, TAF4B, CIMIP5, ACSL1, MTAP, ZAP70, SLC41A1, DTD2, BMAL1, MIXL1, HTR1B, MRPS31, CCDC169, WWP2, CALM1, TASOR2, RTL8C, APBA3, NEO1, KRT5, ZNF385C,
CAPZB, VIRMA, PRCC, C3orf49, DPH5, ZBED8L, MYOT, CUL5, SEPTIN10, INSR, TAMALIN, PDE4C, IMP4, MARVELD1, WWC2, EXTL3, DAND5, OR4X1, CBLN1, RAB14, ARHGAP35, DLAT, SCRIB, OGFR, USP49,
TMED1, BECN1, TEX12, TMEM8B, KNCN, CCER2, TMEM161A, SETD3, GINS3, TMEM100, SNX33, PIGV, C14orf39, NWD1, MAP6D1, CCDC25, PRRC2A, GORASP2, AADACL2, ROBO3, FAM218A, BCAM, GYPC, RPUSD1, C2CD4A

Transcription factor: TAL1 (TAL bHLH transcription factor 1, erythroid differentiation factor)
